Organism: Mus musculus
Source: Mouse Genome Informatics, Mammalian Phenotype annotations of single-gene genotypes

Genes whose perturbation gives this phenotype (7):
- Tbx5 (T-box 5): Tbx5<tm1.1Jse>/Tbx5<+> PMID:11572777
- Des (desmin): Des<tm1.1Ccrs>/Des<tm1.1Ccrs> PMID:25394388; Des<tm1.1Ccrs>/Des<+> PMID:25394388
- Mto1 (mitochondrial tRNA translation optimization 1): Mto1<Gt(G019A03)Wrst>/Mto1<Gt(G019A03)Wrst> PMID:25506927
- Hcn1 (hyperpolarization activated cyclic nucleotide gated potassium channel 1): Hcn1<tm2Kndl>/Hcn1<tm2Kndl> PMID:24218458
- Sp4 (trans-acting transcription factor 4): Sp4<tm1Krc>/Sp4<tm1Krc> PMID:11007485
- Lmna (lamin A): Lmna<tm1Gbon>/Lmna<tm1Gbon> PMID:15548545
- Nkx2-5 (NK2 homeobox 5): Nkx2-5<tm2.1Mwc>/Nkx2-5<+> PMID:28352650; Nkx2-5<tm3.1Mwc>/Nkx2-5<+> PMID:28352650

Phenotype: sinoatrial block
a partial or complete obstruction of the impulse leaving the sinoatrial node preventing it from activating atrial muscle
Identifier: MP:0010520
Synonyms: S-A block; SA block; sinauricular block; sinuatrial block
Parent terms: is a abnormal sinoatrial node conduction; is a heart block
